Organism: Danio rerio
Source: FishEnrichr library GO Biological Process 2018
Set type: genes annotated to a Gene Ontology biological process

Genes (10):
- abt1 (activator of basal transcription 1)
- tsr1 (TSR1 ribosome maturation factor)
- bms1 (BMS1 ribosome biogenesis factor)
- gnl2 (G protein nucleolar 2)
- rcl1 (RNA terminal phosphate cyclase-like 1)
- kri1 (KRI1 homolog)
- nol9 (nucleolar protein 9)
- rps21 (ribosomal protein S21)
- rrs1 (ribosome biogenesis regulator 1 homolog)
- rpsa (ribosomal protein SA)

Gene set: endonucleolytic cleavage of tricistronic rRNA transcript (SSU-rRNA, 5.8S rRNA, LSU-rRNA) (GO:0000479)
